congenital disorder of glycosylation Ie
Saccharomyces cerevisiae S288C, Alliance of Genome Resources disease annotations

A congenital disorder of glycosylation I that is characterized by psychomotor delay, seizures, hypotonia, facial dysmorphism and microcephaly and has material basis in homozygous or compound heterozygous mutation in the DPM1 gene on chromosome 20q13.

Identifier: DOID:0080557
Synonyms: CDG1E; CDG Ie; CDGIe; congenital disorder of glycosylation 1e; congenital disorder of glycosylation type 1E; congenital disorder of glycosylation, type IE
Parent terms: is a congenital disorder of glycosylation type I; is a autosomal recessive disease
Evidence codes: IEA electronic annotation

Associated genes (1):
- DPM1 (dolichyl-phosphate beta-D-mannosyltransferase): implicated via orthology, IEA based on DPM1 (Hsa)
